Anoperineal fistula
Homo sapiens, Human Phenotype Ontology gene annotations

The presence of a fistula (abnormal tunnel) between the anal canal and the perineum.

Identifier: HP:0005218
Parent terms: is a Perineal fistula; is a Anal fistula

Genes with this phenotype in their diseases (9):
- NCF4 (neutrophil cytosolic factor 4): granulomatous disease, chronic, autosomal recessive, cytochrome b-positive, type 3 (OMIM:613960, 1/1)
- SYK (spleen associated tyrosine kinase): immunodeficiency 82 with systemic inflammation (OMIM:619381, 1/6)
- ITGAV (integrin subunit alpha V): immune dysregulation, neurodevelopmental defects, and colitis (OMIM:621375, 1/2)
- TGFB1 (transforming growth factor beta 1): inflammatory bowel disease, immunodeficiency, and encephalopathy (OMIM:618213, 1/3)
- PKP1 (plakophilin 1): Ectodermal dysplasia-skin fragility syndrome (ORPHA:158668, occasional)
- KMT2D (lysine methyltransferase 2D): Kabuki syndrome 1 (OMIM:147920)
- CD3G (CD3 gamma subunit of T-cell receptor complex): combined immunodeficiency due to CD3gamma deficiency (OMIM:615607, 2/2)
- KDM6A (lysine demethylase 6A): Kabuki syndrome 1 (OMIM:147920)
- ELF4 (E74 like ETS transcription factor 4): autoinflammatory syndrome, familial, X-linked, Behcet-like 2 (OMIM:301074, 1/3)
